GO term: positive regulation of mitotic metaphase/anaphase transition
Species: Rattus norvegicus
Database: Gene Ontology annotations
Description: Any process that activates or increases the frequency, rate or extent of the cell cycle process in which a cell progresses from metaphase to anaphase during mitosis, triggered by the activation of the anaphase promoting complex by Cdc20/Sleepy homolog which results in the degradation of Securin.
Identifier: GO:0045842
Synonyms: up regulation of mitotic metaphase/anaphase transition; up-regulation of mitotic metaphase/anaphase transition; upregulation of mitotic metaphase/anaphase transition
Parent terms: is a regulation of mitotic metaphase/anaphase transition; is a positive regulation of mitotic nuclear division; is a positive regulation of mitotic sister chromatid separation; is a positive regulation of mitotic cell cycle phase transition; is a positive regulation of metaphase/anaphase transition of cell cycle
Regulates: positively regulates metaphase/anaphase transition of mitotic cell cycle
Child terms with annotated genes: negative regulation of mitotic spindle assembly checkpoint signaling (5)
Aspect: biological process
Evidence codes: IBA biological aspect of ancestor; IEA electronic annotation; ISO sequence orthology; ISS sequence or structural similarity

Genes annotated directly (6):
- Nsmce2 (NSE2 SUMO ligase component of SMC5/6 complex): involved in, ISS; ISO
- Npb (neuropeptide B): involved in, IEA
- Cenpe (centromere protein E): involved in, ISO
- Anapc5 (anaphase-promoting complex subunit 5): involved in, IBA
- Anapc7 (anaphase promoting complex subunit 7): involved in, IBA
- Plk1 (polo-like kinase 1): involved in, ISS; ISO

Genes annotated directly: involved in, IEA; ISO (5):
Anapc11, Cdc20, Cul3, Rb1, Ube2c

Further genes annotated to more specific terms (5):
Ska1, Ska3, Mad2l1bp, Mad1l1, Prap1
